# positive regulation of GTPase activity

Organism: Homo sapiens
Source: miEAA, miRPathDB GO Biological process mature

microRNAs (8):
hsa-miR-203a-3p, hsa-miR-6083, hsa-miR-200b-3p, hsa-miR-663a, hsa-miR-6785-3p, hsa-miR-126-3p, hsa-miR-21-5p, hsa-miR-429
